GO term: regulation of growth plate cartilage chondrocyte proliferation
Species: Rattus norvegicus
Database: Gene Ontology annotations
Description: Any process that modulates the rate, frequency, or extent of the multiplication or reproduction of chondrocytes in a growing endochondral bone, resulting in the expansion of a cell population.
Identifier: GO:0003420
Parent terms: is a regulation of cell population proliferation
Regulates: regulates growth plate cartilage chondrocyte proliferation
Child terms with annotated genes: positive regulation of growth plate cartilage chondrocyte proliferation (1); negative regulation of growth plate cartilage chondrocyte proliferation (1)
Aspect: biological process
Evidence codes: ISO sequence orthology

Genes annotated directly (1):
- Carm1 (coactivator-associated arginine methyltransferase 1): acts upstream of or within, ISO

Further genes annotated to more specific terms (2):
- Dspp (dentin sialophosphoprotein)
- Por (cytochrome p450 oxidoreductase)
